DrugBank Drug Targets
Organism: Homo sapiens
Source: Harmonizome
Sets of proteins targeted by drugs by manual literature curation

## Choriogonadotropin alfa
Genes: FSHR, LHCGR

## Palonosetron
Genes: CYP1A2, CYP2D6, CYP3A4, HTR3A

## S-P-Nitrobenzyloxycarbonylglutathione
Genes: GLO1

## Bufuralol
A benzofuran that has formula C16H23NO2. (Chemical Entities of Biological Interest Ontology, CHEBI_34593)
Genes: ADRB1, ADRB2, ADRB3

## BENZOTHIAZOLE
An organic heterobicyclic compound that is a fusion product between benzene and thiazole. The parent of the class of benzothiazoles. (Chemical Entities of Biological Interest Ontology, CHEBI_45993)
Genes: F2

## Spaglumic Acid
Genes: SLC36A1

## Acetyldigitoxin
Genes: ATP1A1

## Ridogrel
Genes: TBXA2R, TBXAS1

## 5-(3-HYDROXYPHENYL)ISOTHIAZOL-3(2H)-ONE 1,1-DIOXIDE
A 1,2-thiazole that has formula C9H7NO4S. (Chemical Entities of Biological Interest Ontology, CHEBI_42306)
Genes: PTPN1

## Olmesartan
A biphenylyltetrazole that has formula C24H26N6O3. (Chemical Entities of Biological Interest Ontology, CHEBI_48416)
Genes: ABCC2, AGTR1, SLCO1B1, SLCO1B3

## 3-Bromo-7-Nitroindazole
Genes: NOS1, NOS2, NOS3

## FX06
Genes: CDH5

## 1-Deoxy-1-Methoxycarbamido-Beta-D-Glucopyranose
Genes: PYGM

## Huperzine-A
A sesquiterpene alkaloid isolated from a club moss Huperzia serrata that has been shown to exhibit neuroprotective activity. (Chemical Entities of Biological Interest Ontology, CHEBI_78330)
Genes: ACHE

## Sucralfate
Genes: ALB, EGF, FGA, FGB, FGF2, FGG

## TRAZEOLIDE
Genes: IGKC

## Abatacept
Genes: CD80, CD86

## Phosphonotyrosine
Genes: HCK, KIT, SRC

## 1,2-Propanediol
Genes: F13A1

## Methyltrienolone
Genes: AR, NCOA2, PGR

## Chlorphenesin
Genes: BCHE, CYP19A1, PTGS2, XDH

## 2-(3-FLUORO-4-HYDROXYPHENYL)-7-VINYL-1,3-BENZOXAZOL-5-OL
Genes: ESR2, NCOA1

## Vatalanib
Genes: FLT1, FLT4, KDR

## N-Cyclohexyl-N'-Decylurea
Genes: EPHX2

## LAX-101
Genes: CASP1, PLD1

## Di-Stearoyl-3-Sn-Phosphatidylcholine
Genes: BPI, SLC25A4

## G418
Genes: ODC1

## Entacapone
Genes: COMT, UGT1A9

## Pralatrexate
Genes: DHFR, FPGS, SLC19A1, TYMS

## Metipranolol
3-(Propan-2-ylamino)propane-1,2-diol in which the hydrogen of the primary hydroxy group is substituted by a 4-acetoxy-2,3,5-trimethylphenoxy group. A non-cardioselective beta-blocker, it is used to lower intra-ocular pressure in the management of open-angle glaucoma. (Chemical Entities of Biological Interest Ontology, CHEBI_6897)
Genes: ADRB1, ADRB2

